Organism: Saccharomyces cerevisiae S288C
Source: Saccharomyces Genome Database phenotype annotations

Genes whose perturbation gives this phenotype (1):
- GAL2 (galactose permease GAL2): unspecified, classical genetics, glucose grown cells with added galactose, decreased inducible low and high affinity uptake at concentrations of galactose below the Km PMID:2656659

Phenotype: nutrient uptake: decreased (galactose)
Parent terms: is a nutrient uptake: decreased
